Kinase: CAMK1 (calcium/calmodulin dependent protein kinase I)
Organism: Homo sapiens
Source: KEA3, PhosD.All library
Content: substrates predicted by PhosD

Predicted substrates (76):
- CDK14 (cyclin dependent kinase 14)
- CAMK1 (calcium/calmodulin dependent protein kinase I)
- PUM2 (pumilio RNA binding family member 2)
- ATF1 (activating transcription factor 1)
- COPB1 (coat protein complex I subunit beta 1)
- TNPO1 (transportin 1)
- MARK3 (microtubule affinity regulating kinase 3)
- SYK (spleen associated tyrosine kinase)
- VAC14 (VAC14 component of PIKFYVE complex)
- CAMKK1 (calcium/calmodulin dependent protein kinase kinase 1)
- HDAC7 (histone deacetylase 7)
- AURKB (aurora kinase B)
- CLTC (clathrin heavy chain)
- JUN (Jun proto-oncogene, AP-1 transcription factor subunit)
- PRKCA (protein kinase C alpha)
- PSMD2 (proteasome 26S subunit ubiquitin receptor, non-ATPase 2)
- GCN1 (GCN1 activator of EIF2AK4)
- CAMK4 (calcium/calmodulin dependent protein kinase IV)
- CSNK2A2 (casein kinase 2 alpha 2)
- CEBPB (CCAAT enhancer binding protein beta)
- CSE1L (chromosome segregation 1 like)
- HDAC3 (histone deacetylase 3)
- MAFF (MAF bZIP transcription factor F)
- CDK1 (cyclin dependent kinase 1)
- MKNK1 (MAPK interacting serine/threonine kinase 1)
- PKN2 (protein kinase N2)
- PRKAA1 (protein kinase AMP-activated catalytic subunit alpha 1)
- MAPK10 (mitogen-activated protein kinase 10)
- RPS6KA5 (ribosomal protein S6 kinase A5)
- CDK4 (cyclin dependent kinase 4)
- PPP2R1A (protein phosphatase 2 scaffold subunit Aalpha)
- HDAC1 (histone deacetylase 1)
- PRKACA (protein kinase cAMP-activated catalytic subunit alpha)
- LRRK2 (leucine rich repeat kinase 2)
- ATF3 (activating transcription factor 3)
- HDAC4 (histone deacetylase 4)
- MAPK8 (mitogen-activated protein kinase 8)
- PSMD1 (proteasome 26S subunit, non-ATPase 1)
- BUB1B (BUB1 mitotic checkpoint serine/threonine kinase B)
- WNK1 (WNK lysine deficient protein kinase 1)
- DYRK1B (dual specificity tyrosine phosphorylation regulated kinase 1B)
- MAPK9 (mitogen-activated protein kinase 9)
- CREB1 (cAMP responsive element binding protein 1)
- CDC42BPA (CDC42 binding protein kinase alpha)
- PRKDC (protein kinase, DNA-activated, catalytic subunit)
- NCBP1 (nuclear cap binding protein subunit 1)
- RPS6KA4 (ribosomal protein S6 kinase A4)
- PKN1 (protein kinase N1)
- DLG2 (discs large MAGUK scaffold protein 2)
- CREM (cAMP responsive element modulator)
- SIK1 (salt inducible kinase 1)
- CAND1 (cullin associated and neddylation dissociated 1)
- MARK2 (microtubule affinity regulating kinase 2)
- SIK2 (salt inducible kinase 2)
- SNTA1 (syntrophin alpha 1)
- EIF4G3 (eukaryotic translation initiation factor 4 gamma 3)
- PRKCD (protein kinase C delta)
- CSNK2A1 (casein kinase 2 alpha 1)
- XPO1 (exportin 1)
- CAMK2A (calcium/calmodulin dependent protein kinase II alpha)
- NOS1 (nitric oxide synthase 1)
- DLG4 (discs large MAGUK scaffold protein 4)
- JDP2 (Jun dimerization protein 2)
- CAMKK2 (calcium/calmodulin dependent protein kinase kinase 2)
- PRKD3 (protein kinase D3)
- GCM1 (GCM transcription factor 1)
- HDAC5 (histone deacetylase 5)
- ACTN4 (actinin alpha 4)
- XPOT (exportin for tRNA)
- LTA4H (leukotriene A4 hydrolase)
- KPNB1 (karyopherin subunit beta 1)
- CTNND1 (catenin delta 1)
- PRKD2 (protein kinase D2)
- PRKD1 (protein kinase D1)
- SF3B1 (splicing factor 3b subunit 1)
- HDAC9 (histone deacetylase 9)
